Organism: Homo sapiens
Source: Harmonizome dataset HPO Gene-Disease Associations
Set type: phenotype
Association: gene-phenotype associations by mapping disease genes to disease phenotypes
Measurement: association by data aggregation

Genes (7):
- DCTN1 (dynactin subunit 1)
- MECP2 (methyl-CpG binding protein 2)
- DNAJC6 (DnaJ heat shock protein family (Hsp40) member C6)
- SYNJ1 (synaptojanin 1)
- KDM5C (lysine demethylase 5C)
- CSF1R (colony stimulating factor 1 receptor)
- L1CAM (L1 cell adhesion molecule)

Set: shuffling gait
Link: http://compbio.charite.de/hpoweb/showterm?id=HP:0002362
